# negative regulation of translational frameshifting (GO:2001125)

Organism: Mus musculus
Source: miEAA, GO Annotations indirect mature

microRNAs (4):
- mmu-miR-1894-5p
- mmu-miR-343
- mmu-miR-3473c
- mmu-miR-760-5p
